Organism: Mus musculus
Source: Alliance of Genome Resources curated wild-type expression
Aspect: anatomical structure

Genes expressed here (5):
- Fgf13 (fibroblast growth factor 13): (TS28, immunohistochemistry) PMID:23603273
- Lgr4 (leucine-rich repeat-containing G protein-coupled receptor 4): (TS28, knock-in reporter) PMID:20223988
- Lgr6 (leucine-rich repeat-containing G protein-coupled receptor 6): (TS28, knock-in reporter) PMID:20223988; (TS28, knock-in reporter) PMID:23954751; 1 more
- Lrig1 (leucine-rich repeats and immunoglobulin-like domains 1): (TS28, immunohistochemistry) PMID:23954751
- Plet1 (placenta expressed transcript 1): (TS28, immunohistochemistry) PMID:23954751

Structure: hair follicle isthmus
Identifier: EMAPA:37877
Parent terms: part of hair follicle
